Organism: Xenopus laevis
Source: Gene Ontology annotations
Aspect: molecular function
Evidence codes: IEA electronic annotation

Genes annotated directly: enables, IEA (6):
- nlgn4x.L (neuroligin 4 X-linked L homeolog)
- nlgn3.S (neuroligin 3 S homeolog)
- nlgn4x.S (neuroligin 4 X-linked S homeolog)
- nlgn3.L (neuroligin 3 L homeolog)
- nlgn2.S (neuroligin 2 S homeolog)
- nlgn2.L (neuroligin 2 L homeolog)

GO term: neurexin family protein binding
Binding to a neurexin, a synaptic cell surface protein related to latrotoxin receptor, laminin and agrin. Neurexins act as cell recognition molecules at nerve terminals.
Identifier: GO:0042043
Parent terms: is a signaling receptor binding
